Disease: Amish lethal microcephaly
Species: Homo sapiens
Database: GenCC gene-disease validity submissions
Identifier: MONDO:0011790

Genes (1):
- SLC25A19 (solute carrier family 25 member 19): strong (autosomal recessive, Genomics England PanelApp); strong (autosomal recessive, Labcorp Genetics (formerly Invitae)) PMID:12185364 PMID:17035501; supportive (autosomal recessive, Orphanet) PMID:20301539; strong (autosomal recessive, PanelApp Australia) PMID:12185364 PMID:19798730; 1 more
